Organism: Homo sapiens
Source: Harmonizome

meiotic dna replication checkpoint: STRA8
  A cell cycle checkpoint that acts during a meiotic cell cycle and prevents the initiation of cell division until DNA replication is complete, thereby ensuring that progeny inherit a full complement of the haploid genome. (Gene Ontology, GO_0033315)
acetaldehyde metabolic process: RELA
  The chemical reactions and pathways involving acetaldehyde, a colorless, flammable liquid intermediate in the metabolism of alcohol. (Gene Ontology, GO_0006117)
acetylcholine transport: SLC18A3, SLC44A4
  The directed movement of acetylcholine into, out of or within a cell, or between cells, by means of some agent such as a transporter or pore. Acetylcholine is an acetic acid ester of the organic base choline and functions as a neurotransmitter, released at the synapses of parasympathetic nerves and at neuromuscular junctions. (Gene Ontology, GO_0015870)
extracellular polysaccharide metabolic process: HAS1, HAS2, HAS3
  The chemical reactions and pathways involving polysaccharides used in extracellular structures. (Gene Ontology, GO_0046379)
subthalamus development: UQCRQ
  The process whose specific outcome is the progression of the subthalamus over time, from its formation to the mature structure. The subthalamus is the anterior part of the diencephalon that lies between the thalamus, hypothalamus, and tegmentum of the mesencephalon, including subthalamic nucleus, zona incerta, the fields of Forel, and the nucleus of ansa lenticularis. (Gene Ontology, GO_0021539)
elastin metabolic process: ATP7A, HIF1A
  The chemical reactions and pathways involving elastin, a glycoprotein which is randomly coiled and crosslinked to form elastic fibers that are found in connective tissue. (Gene Ontology, GO_0051541)
nicotinamide metabolic process: NAMPT, NAPRT, PTGIS, PTGS2
  The chemical reactions and pathways involving nicotinamide, pyridine-3-carboxamide, the amide of nicotinic acid. It is a member of the B complex of vitamins and occurs widely in living organisms. (Gene Ontology, GO_0006769)
negative regulation of snare complex assembly: ANKRD27, TRIM9
  Any process that decreases the frequency, rate or extent of assembly of the SNARE complex. The SNARE complex is a protein complex involved in membrane fusion; a stable ternary complex consisting of a four-helix bundle, usually formed from one R-SNARE and three Q-SNAREs with an ionic layer sandwiched between hydrophobic layers. (Gene Ontology, GO_0035544)
carotene metabolic process: BCO2
  The chemical reactions and pathways involving carotenes, hydrocarbon carotenoids. (Gene Ontology, GO_0016119)
limb epidermis development: KDF1
  The process whose specific outcome is the progression of the epidermis of the limb over time, from its formation to the mature structure. The limb epidermis is the outer epithelial layer of the limb, it is a complex stratified squamous epithelium. (Gene Ontology, GO_0060887)
regulation of chondrocyte development: AXIN2
  Any process that modulates the rate, frequency, or extent of the process whose specific outcome is the progression of a chondrocyte over time, from its commitment to its mature state. Chondrocyte development does not include the steps involved in committing a chondroblast to a chondrocyte fate. (Gene Ontology, GO_0061181)
mannan metabolic process: MANBA
  The chemical reactions and pathways involving mannan, a group of polysaccharides containing a backbone composed of a polymer of D-mannose units. (Gene Ontology, GO_0010412)
salivary gland development: FGF10, NKX3-1, TFCP2L1
  The process whose specific outcome is the progression of the salivary gland over time, from its formation to the mature structure. Salivary glands include any of the saliva-secreting exocrine glands of the oral cavity. (Gene Ontology, GO_0007431)
cardiac pacemaker cell development: POPDC1, MAML1, NKX2-5, POPDC2, TBX3
  The process whose specific outcome is the progression of a pacemaker cell over time, from its formation to the mature state. Pacemaker cells are specialized cardiomyocytes that are responsible for regulating the timing of heart contractions. (Gene Ontology, GO_0060926)
intestinal epithelial structure maintenance: SOX9, TLR4, ZNF830
  A tissue homeostatic process required for the maintenance of the structure of the intestinal epithelium. (Gene Ontology, GO_0060729)
glossopharyngeal nerve development: NAV2
  Various sensory and motor branches of the glossopharyngeal nerve supply nerve connections to the pharynx and back of the tongue. The branchial motor component contains motor fibers that innervate muscles that elevate the pharynx and larynx, and the tympanic branch supplies parasympathetic fibers to the otic ganglion. (Gene Ontology, GO_0021563)
hepoxilin metabolic process: ALOX12, ALOX12B, ALOX15, ALOX15B, ALOXE3
  The chemical reactions and pathways involving hepoxilins, a class of bioactive icosanoids with roles in the regulation of cell physiology. (Gene Ontology, GO_0051121)
negative regulation of vasodilation: ADORA1, CRP, HMGCR, INS
  Any process that stops, prevents, or reduces the frequency, rate or extent of vasodilation. (Gene Ontology, GO_0045908)
bone marrow development: CTC1, HOXB4, LRP5, LRRC17, PTPRC, SBDS
  The process whose specific outcome is the progression of the bone marrow over time, from its formation to the mature structure. (Gene Ontology, GO_0048539)
galactitol metabolic process: GALK1
  The chemical reactions and pathways involving galactitol, the hexitol derived by the reduction of the aldehyde group of either D- or L-galactose. (Gene Ontology, GO_0019402)
tricuspid valve development: TBX20
  The progression of the tricuspid valve over time, from its formation to the mature structure. (Gene Ontology, GO_0003175)
thiamine-containing compound metabolic process: ACP3, SLC19A2, SLC19A3, THTPA, TKTL1, TPK1
  The chemical reactions and pathways involving thiamine (vitamin B1), and compounds derived from it. (Gene Ontology, GO_0042723)
negative regulation of elastin catabolic process: CST3
  Any process that decreases the rate, frequency or extent of elastin catabolism, the chemical reactions and pathways resulting in the breakdown of elastin. (Gene Ontology, GO_0060311)
negative regulation of endodermal cell differentiation: COL5A1, COL5A2, MESP1
  Any process that stops, prevents or reduces the frequency, rate or extent of endodermal cell differentiation. (Gene Ontology, GO_1903225)
distal tubule development: JAG1, NOTCH1, PKD2, TFAP2B
  The process whose specific outcome is the progression of the distal tubule over time, from its formation to the mature structure. In mammals, the distal tubule is a nephron tubule that begins at the macula densa and extends to the connecting tubule. (Gene Ontology, GO_0072017)
negative regulation of pre-mirna processing: BCDIN3D
  Any process that stops, prevents or reduces the frequency, rate or extent of pre-microRNA processing. (Gene Ontology, GO_2000632)
superior temporal gyrus development: CNTNAP2, GSK3B
  The process whose specific outcome is the progression of the superior temporal gyrus over time, from its formation to the mature structure. The superior temporal gyrus is a portion of the cerebral cortex that extends from the lateral sulcus to the superior temporal sulcus. (Gene Ontology, GO_0071109)
aflatoxin metabolic process: CYP2W1
  The chemical reactions and pathways involving aflatoxin, a fungal metabolite found as a contaminant in moldy grains that induces liver cancer. Aflatoxin induces a G to T transversion at codon 249 of p53, leading to its inactivation. Aflatoxin is converted to a chemical carcinogen by P450. (Gene Ontology, GO_0046222)
caudate nucleus development: FOXP2
  The progression of the caudate nucleus over time from its initial formation until its mature state. The caudate nucleus is the C-shaped structures of the striatum containing input neurons involved with control of voluntary movement in the brain. (Gene Ontology, GO_0021757)
d-glucuronate metabolic process: AKR1A1
  The chemical reactions and pathways involving D-glucuronate, the D-enantiomer of glucuronate. (Gene Ontology, GO_0042839)

Collection: GO Biological Process Annotations 2015
